osmosensor activity
Mus musculus, Gene Ontology annotations

Sensing extracellular osmolarity to initiate a change in cell activity, and spanning the membrane of the cell.

Identifier: GO:0005034
Parent terms: is a transmembrane signaling receptor activity; is a molecular sensor activity
Child terms with annotated genes: osmolarity-sensing monoatomic cation channel activity (6)
Aspect: molecular function
Evidence codes: IDA direct assay; IMP mutant phenotype

Genes annotated directly (1):
- Trpv4 (transient receptor potential cation channel, subfamily V, member 4): enables, IDA PMID:11025659; IMP PMID:12777254

Further genes annotated to more specific terms (6):
Pkd2l1, Scn7a, Tmem63a, Tmem63b, Tmem63c, Trpa1
